# Jun (Jun proto-oncogene, AP-1 transcription factor subunit) (part 1 of 5)

Organism: Mus musculus
Source: TFLink, small- and large-scale evidence

Targets (16026):
1110004F10Rik, 1500011B03Rik, 1600014C23Rik, 1700001K19Rik, 1700001O22Rik, 1700003F12Rik, 1700009N14Rik, 1700010I14Rik, 1700013D24Rik, 1700013G24Rik, 1700018B08Rik, 1700018F24Rik, 1700025C18Rik, 1700029F12Rik, 1700056E22Rik, 1700064H15Rik, 1700069L16Rik, 1700086D15Rik, 1700109H08Rik, 1700122O11Rik, 1700123K08Rik, 1700129C05Rik, 1810009J06Rik, 1810010H24Rik, 1810024B03Rik,
1810049J17Rik, 1810062G17Rik, 2010109A12Rik, 2010315B03Rik, 2200002D01Rik, 2200002J24Rik, 2210016L21Rik, 2210418O10Rik, 2310003L06Rik, 2310009B15Rik, 2310022A10Rik, 2310033P09Rik, 2310034G01Rik, 2310057M21Rik, 2310061I04Rik, 2410002F23Rik, 2510039O18Rik, 2610008E11Rik, 2610021A01Rik, 2610318N02Rik, 2700049A03Rik, 2810021J22Rik, 2810408A11Rik, 2900026A02Rik, 2900092C05Rik,
3110001I22Rik, 3110018I06Rik, 3110021N24Rik, 3110070M22Rik, 3110082J24Rik, 3300002I08Rik, 3425401B19Rik, 4833439L19Rik, 4921504E06Rik, 4921508M14Rik, 4921513I03Rik, 4921528I07Rik, 4930407I10Rik, 4930408O17Rik, 4930432M17Rik, 4930438A08Rik, 4930442H23Rik, 4930447A16Rik, 4930447C04Rik, 4930455H04Rik, 4930470P17Rik, 4930474N05Rik, 4930503B20Rik, 4930503L19Rik, 4930507D05Rik,
4930518I15Rik, 4930519G04Rik, 4930519P11Rik, 4930522L14Rik, 4930523C07Rik, 4930524J08Rik, 4930535I16Rik, 4930544D05Rik, 4930550C14Rik, 4930553M12Rik, 4930555F03Rik, 4930558K02Rik, 4930563M21Rik, 4930564D02Rik, 4930579F01Rik, 4930583I09Rik, 4930595D18Rik, 4931422A03Rik, 4931429L15Rik, 4932414N04Rik, 4933402D24Rik, 4933402J07Rik, 4933402N03Rik, 4933406P04Rik, 4933407L21Rik,
4933408J17Rik, 4933415A04Rik, 4933421I07Rik, 4933424G06Rik, 4933427D06Rik, 4933427D14Rik, 4933427I04Rik, 4933428M09Rik, 4933430I17Rik, 5730522E02Rik, 5930422O12Rik, 6030452D12Rik, 6330409D20Rik, 6430548M08Rik, 6430550D23Rik, 6820408C15Rik, 8030441M13Rik, 9130008F23Rik, 9130213A22Rik, 9130230L23Rik, 9230106D20Rik, 9330159F19Rik, 9330182O14Rik, 9430015G10Rik, 9430069I07Rik,
9430097D07Rik, 9530002B09Rik, 9530068E07Rik, 9830107B12Rik, 9930022D16Rik, 9930111J21Rik1, 9930111J21Rik2, A030005K14Rik, A130051J06Rik, A130057D12Rik, A1bg, A230072I06Rik, A330017A19Rik, A3galt2, A430033K04Rik, A4galt, A4gnt, A530016L24Rik, A530064D06Rik, A530084C06Rik, A630001G21Rik, A630023A22Rik, A630073D07Rik, A630095N17Rik, A730015C16Rik,
A730018C14Rik, A730049H05Rik, A730061H03Rik, A730071L15Rik, A830005F24Rik, A830031A19Rik, A830082N09Rik, A930002H24Rik, A930003A15Rik, A930004D18Rik, A930033H14Rik, AA474408, AA986860, Aaas, Aacs, Aadac, Aadacl2, Aadacl4fm2, Aadat, Aagab, Aak1, Aamdc, Aamp, Aanat, Aar2,
Aard, Aars1, Aars2, Aarsd1, Aasdh, Aasdhppt, Aass, Aatf, Aatk, AB124611, Abat, Abca1, Abca12, Abca13, Abca16, Abca17, Abca2, Abca3, Abca4, Abca5, Abca6, Abca7, Abca8a, Abca8b, Abca9,
Abcb10, Abcb1a, Abcb1b, Abcb4, Abcb5, Abcb6, Abcb7, Abcb8, Abcb9, Abcc1, Abcc10, Abcc12, Abcc2, Abcc3, Abcc4, Abcc5, Abcd1, Abcd2, Abcd3, Abcd4, Abce1, Abcf1, Abcf2, Abcf3, Abcg1,
Abcg2, Abcg3, Abcg4, Abcg5, Abhd10, Abhd11, Abhd12, Abhd13, Abhd14a, Abhd14b, Abhd15, Abhd16a, Abhd16b, Abhd17a, Abhd17b, Abhd17c, Abhd18, Abhd2, Abhd3, Abhd4, Abhd5, Abhd6, Abhd8, Abi1, Abi2,
Abi3, Abi3bp, Abitram, Abl1, Abl2, Ablim1, Ablim2, Abo, Abr, Abra, Abracl, Abraxas1, Abraxas2, Abt1, Abtb1, Abtb2, Abtb3, Acaa1a, Acaa2, Acaca, Acacb, Acad10, Acad11, Acad12, Acad8,
Acad9, Acadl, Acadm, Acads, Acadsb, Acadvl, Acan, Acap1, Acap2, Acap3, Acat1, Acat2, Acat3, Acbd3, Acbd4, Acbd5, Acbd6, Acbd7, Accs, Acd, Ace, Ace2, Ace3, Acer2, Acer3,
Ache, Acin1, Ackr3, Acly, Acmsd, Aco1, Aco2, Acod1, Acot1, Acot11, Acot12, Acot13, Acot2, Acot4, Acot5, Acot6, Acot7, Acot8, Acot9, Acox1, Acox2, Acox3, Acp1, Acp2, Acp3,
Acp4, Acp5, Acp6, Acrbp, Acsbg1, Acsf2, Acsf3, Acsl1, Acsl3, Acsl4, Acsl5, Acsl6, Acsm3, Acss1, Acss2, Acta2, Actb, Actg1, Actg2, Actl11, Actl6a, Actn1, Actn2, Actn3, Actn4,
Actr10, Actr1a, Actr1b, Actr2, Actr3, Actr3b, Actr5, Actr6, Actr8, Actrt2, Actrt3, Acvr1, Acvr1b, Acvr1c, Acvr2a, Acvr2b, Acvrl1, Acy1, Acy3, Acyp1, Acyp2, Ada, Adad2, Adam10, Adam11,
Adam12, Adam15, Adam17, Adam18, Adam19, Adam2, Adam20, Adam22, Adam23, Adam26a, Adam26b, Adam28, Adam3, Adam32, Adam33, Adam5, Adam8, Adam9, Adamts1, Adamts10, Adamts13, Adamts14, Adamts15, Adamts16, Adamts17,
Adamts18, Adamts19, Adamts20, Adamts3, Adamts4, Adamts5, Adamts6, Adamts7, Adamts8, Adamts9, Adamtsl1, Adamtsl2, Adamtsl3, Adamtsl4, Adamtsl5, Adap1, Adap2, Adar, Adarb1, Adat1, Adat3, Adck1, Adck2, Adck5, Adcy10,
Adcy3, Adcy4, Adcy5, Adcy6, Adcy7, Adcy8, Adcy9, Adcyap1r1, Add1, Add3, Adgb, Adgra1, Adgra2, Adgra3, Adgrb1, Adgrb2, Adgrb3, Adgre1, Adgre4, Adgre5, Adgrf1, Adgrf2, Adgrf3, Adgrf4, Adgrg1,
Adgrg2, Adgrg3, Adgrg5, Adgrg6, Adgrg7, Adgrl1, Adgrl2, Adgrl3, Adgrl4, Adgrv1, Adh4, Adh5, Adh6b, Adh7, Adhfe1, Adi1, Adipor1, Adipor2, Adk, Adm, Adnp, Adnp2, Ado, Adora1, Adora2b,
Adora3, Adpgk, Adprh, Adprhl1, Adprm, Adprs, Adra1a, Adra1b, Adra1d, Adra2b, Adrb2, Adrm1, Adsl, Adss1, Adss2, Adtrp, Aebp1, Aebp2, Aen, AF366264, Afap1, Afap1l1, Afap1l2, Afdn, Aff1,
Aff2, Aff4, Afg1l, Afg2a, Afg3l1, Afg3l2, Afmid, Afp, Aftph, Aga, Agap1, Agap3, Agbl1, Agbl3, Agbl5, Agfg1, Agfg2, Aggf1, Agk, Agl, Agmo, Ago1, Ago2, Ago3, Ago4,
Agpat1, Agpat2, Agpat3, Agpat4, Agpat5, Agps, Agrn, Agrp, Agt, Agtpbp1, Agtr1a, Agtrap, Agxt, Agxt2, Ahctf1, Ahcy, Ahcyl1, Ahcyl2, Ahdc1, Ahi1, Ahnak, Ahnak2, Ahrr, Ahsa1, Ahsa2,
AI182371, AI606181, AI987944, Aicda, Aida, Aif1, Aif1l, Aifm1, Aifm2, Aifm3, Aig1, Aim2, Aimp1, Aimp2, Aip, Aipl1, Aire, Airim, Ajap1, Ajm1, Ajuba, Ak1, AK157302, Ak2, Ak3,
Ak4, Ak5, Ak6, Ak7, Ak8, Ak9, Akain1, Akap1, Akap10, Akap11, Akap12, Akap13, Akap3, Akap5, Akap6, Akap7, Akap8, Akap8l, Akap9, Akip1, Akirin1, Akirin2, Akna, Aknad1, Akr1a1,
Akr1b1, Akr1b10, Akr1b7, Akr1b8, Akr1c12, Akr1c13, Akr1c18, Akr1c19, Akr1c20, Akr1c21, Akr1cl, Akr1e1, Akr7a5, Akt1, Akt1s1, Akt2, Akt3, Aktip, Alad, Alas1, Alas2, Alb, Albfm1, Alcam, Aldh16a1,
Aldh18a1, Aldh1a1, Aldh1a2, Aldh1a3, Aldh1b1, Aldh1l1, Aldh1l2, Aldh2, Aldh3a1, Aldh3a2, Aldh3b1, Aldh3b2, Aldh4a1, Aldh6a1, Aldh7a1, Aldh8a1, Aldh9a1, Aldoa, Aldoart2, Aldob, Aldoc, Alg1, Alg10, Alg11, Alg12,
Alg13, Alg14, Alg2, Alg3, Alg5, Alg6, Alg8, Alg9, Alk, Alkal1, Alkal2, Alkbh1, Alkbh2, Alkbh3, Alkbh4, Alkbh5, Alkbh6, Alkbh7, Alkbh8, Alms1, Alox12b, Alox12e, Alox15, Alox5, Alox5ap,
Alox8, Aloxe3, Alpi, Alpk1, Alpk2, Alpk3, Alpl, Als2, Als2cl, Alx1, Alx3, Alyref, Alyref2, Amacr, Ambp, Ambra1, Amd1, Amdhd1, Amdhd2, Amer1, Amer2, Amer3, Amfr, Amigo1, Amigo3,
Ammecr1, Ammecr1l, Amn1, Amot, Amotl1, Amotl2, Ampd1, Ampd2, Ampd3, Amph, Amy1, Amz1, Amz2, Anapc1, Anapc10, Anapc11, Anapc13, Anapc15, Anapc16, Anapc2, Anapc4, Anapc5, Anapc7, Ang, Angel1,
Angel2, Angpt1, Angpt2, Angpt4, Angptl1, Angptl2, Angptl3, Angptl4, Angptl7, Angptl8, Ank, Ank1, Ank2, Ank3, Ankar, Ankdd1a, Ankdd1b, Ankef1, Ankfn1, Ankfy1, Ankhd1, Ankib1, Ankk1, Ankle1, Ankle2,
Ankmy1, Ankmy2, Ankra2, Ankrd1, Ankrd10, Ankrd12, Ankrd13a, Ankrd13b, Ankrd13c, Ankrd13d, Ankrd16, Ankrd17, Ankrd2, Ankrd22, Ankrd23, Ankrd24, Ankrd26, Ankrd27, Ankrd28, Ankrd29, Ankrd33, Ankrd33b, Ankrd34a, Ankrd34b, Ankrd35,
Ankrd37, Ankrd39, Ankrd40, Ankrd42, Ankrd44, Ankrd45, Ankrd46, Ankrd48, Ankrd50, Ankrd52, Ankrd54, Ankrd55, Ankrd6, Ankrd60, Ankrd65, Ankrd9, Anks1, Anks1b, Anks3, Anks4b, Anks6, Ankub1, Ankzf1, Anln, Ano1,
Ano10, Ano2, Ano3, Ano6, Ano7, Ano8, Ano9, Anp32a, Anp32b, Anp32e, Anpep, Antkmt, Antxr2, Antxrl, Anxa1, Anxa11, Anxa2, Anxa3, Anxa4, Anxa5, Anxa6, Anxa7, Anxa8, Anxa9, Aoah,
Aoc1, Aoc1l1, Aoc3, Aopep, Aox1, Aox2, Aox3, Aox4, Ap1ar, Ap1b1, Ap1g1, Ap1g2, Ap1m1, Ap1s1, Ap1s2, Ap1s3, Ap2a1, Ap2a2, Ap2b1, Ap2m1, Ap2s1, Ap3b1, Ap3b2, Ap3d1, Ap3m1,
Ap3m2, Ap3s1, Ap3s2, Ap4b1, Ap4e1, Ap4m1, Ap4s1, Ap5b1, Ap5m1, Ap5s1, Ap5z1, Apaf1, Apba1, Apba2, Apba3, Apbb1, Apbb1ip, Apbb2, Apbb3, Apc, Apc2, Apcs, Apeh, Apela, Apex1,
Apex2, Aph1a, Aph1b, Aph1c, Api5, Apip, Aplf, Aplnr, Aplp2, Apmap, Apoa1, Apob, Apobec1, Apobec3, Apobr, Apoc1, Apoc2, Apoc3, Apoc4, Apod, Apoe, Apof, Apoh, Apol6, Apol7a,
Apol7c, Apol8, Apold1, Apon, Apoo, Apool, App, Appbp2, Appl1, Appl2, Aprt, Aptx, Aqp1, Aqp11, Aqp12, Aqp3, Aqp5, Aqp6, Aqp7, Aqp8, Aqp9, Aqr, Araf, Arap1, Arap2,
Arap3, Arb2a, Arc, Arcn1, Areg, Arel1, Arf1, Arf2, Arf3, Arf4, Arf5, Arf6, Arfgap1, Arfgap2, Arfgap3, Arfgef1, Arfgef2, Arfgef3, Arfip1, Arfip2, Arfrp1, Arg2, Arglu1, Arhgap1, Arhgap10,
Arhgap11a, Arhgap12, Arhgap15, Arhgap17, Arhgap18, Arhgap19, Arhgap21, Arhgap22, Arhgap23, Arhgap24, Arhgap25, Arhgap26, Arhgap27, Arhgap28, Arhgap29, Arhgap30, Arhgap31, Arhgap32, Arhgap33, Arhgap35, Arhgap39, Arhgap4, Arhgap40, Arhgap42, Arhgap45,
Arhgap6, Arhgap8, Arhgap9, Arhgdia, Arhgdib, Arhgdig, Arhgef1, Arhgef10, Arhgef10l, Arhgef11, Arhgef12, Arhgef15, Arhgef16, Arhgef17, Arhgef18, Arhgef19, Arhgef2, Arhgef25, Arhgef26, Arhgef3, Arhgef37, Arhgef38, Arhgef39, Arhgef4, Arhgef40,
Arhgef5, Arhgef6, Arhgef7, Arhgef9, Arid1a, Arid1b, Arid2, Arid3a, Arid3b, Arid4a, Arid4b, Arid5a, Arih1, Arih2, Ark2c, Ark2n, Arl1, Arl10, Arl11, Arl13b, Arl14ep, Arl15, Arl16, Arl2, Arl2bp,
Arl3, Arl4a, Arl4c, Arl4d, Arl5a, Arl5b, Arl5c, Arl6, Arl6ip1, Arl6ip4, Arl6ip5, Arl6ip6, Arl8a, Arl8b, Arl9, Armc1, Armc10, Armc12, Armc2, Armc5, Armc6, Armc7, Armc8, Armc9, Armcx1,
Armcx3, Armcx4, Armcx5, Armcx6, Armh1, Armh3, Armh4, Arnt, Arnt2, Arpc1a, Arpc1b, Arpc2, Arpc3, Arpc4, Arpc5, Arpc5l, Arpin, Arpp19, Arpp21, Arrb1, Arrb2, Arrdc1, Arrdc2, Arrdc3, Arrdc4,
Arrdc5, Arsa, Arsb, Arsg, Arsi, Arsj, Arsk, Art1, Art2b, Art3, Art5, Arv1, Arvcf, As3mt, Asah1, Asap1, Asap3, Asb1, Asb10, Asb11, Asb13, Asb14, Asb15, Asb16, Asb18,
Asb2, Asb3, Asb4, Asb5, Asb6, Asb7, Asb8, Ascc1, Ascc2, Ascc3, Ascl2, Ascl4, Ascl5, Asf1a, Asf1b, Asgr1, Asgr2, Ash1l, Ash2l, Asic1, Asic2, Asic3, Asic5, Asl, Asns,
Asnsd1, Aspa, Aspdh, Aspg, Asph, Asphd1, Asphd2, Aspm, Aspn, Aspscr1, Asrgl1, Ass1, Aste1, Astl, Astn1, Astn2, Asxl1, Asxl2, Asxl3, Asz1, Atad1, Atad2, Atad2b, Atad3a, Atad5,
Atat1, Atcay, Ate1, Atf1, Atf2, Atf3, Atf4, Atf5, Atf6, Atf6b, Atf7, Atf7ip, Atf7ip2, Atg10, Atg101, Atg12, Atg13, Atg14, Atg16l1, Atg16l2, Atg2a, Atg2b, Atg3, Atg4a, Atg4b,
Atg4c, Atg4d, Atg5, Atg7, Atg9a, Atg9b, Atic, Atl1, Atl2, Atl3, Atm, Atmin, Atn1, Atoh1, Atoh8, Atosa, Atosb, Atox1, Atp10a, Atp10d, Atp11a, Atp11b, Atp11c, Atp13a1, Atp13a2,
Atp13a3, Atp13a4, Atp13a5, Atp1a1, Atp1a2, Atp1a3, Atp1a4, Atp1b1, Atp1b2, Atp1b3, Atp23, Atp2a2, Atp2a3, Atp2b1, Atp2b2, Atp2b4, Atp2c1, Atp4a, Atp4b, Atp5f1a, Atp5f1b, Atp5f1c, Atp5f1d, Atp5f1e, Atp5if1,
Atp5mc1, Atp5mc2, Atp5mc3, Atp5me, Atp5mf, Atp5mg, Atp5mj, Atp5mk, Atp5pb, Atp5pd, Atp5pf, Atp5po, Atp6ap1, Atp6ap2, Atp6v0a1, Atp6v0a2, Atp6v0a4, Atp6v0b, Atp6v0c, Atp6v0d1, Atp6v0d2, Atp6v0e, Atp6v1a, Atp6v1b1, Atp6v1b2,
Atp6v1c1, Atp6v1c2, Atp6v1d, Atp6v1e1, Atp6v1e2, Atp6v1f, Atp6v1g1, Atp6v1g2, Atp6v1g3, Atp6v1h, Atp7a, Atp7b, Atp8a1, Atp8a2, Atp8b1, Atp8b2, Atp8b3, Atp8b4, Atp8b5, Atp9a, Atp9b, Atpaf1, Atpaf2, Atpsckmt, Atr,
Atraid, Atrip, Atrn, Atrnl1, Atrx, Atxn1, Atxn10, Atxn1l, Atxn2, Atxn2l, Atxn3, Atxn7, Atxn7l1, Atxn7l2, Atxn7l3, Atxn7l3b, AU018091, AU040320, AU041133, Auh, Aunip, Aup1, Aurka, Aurkaip1, Aurkb,
Auts2, Aven, Avil, Avl9, Avpi1, Avpr1a, Avpr1b, Avpr2, AW146154, AW551984, AW554918, Awat1, Axdnd1, Axin1, Axin2, Axl, AY074887, AY761185, Aym1, Azi2, Azin1, Azin2, B130006D01Rik, B230217C12Rik, B230307C23Rik,
B2m, B3galnt1, B3galnt2, B3galt1, B3galt2, B3galt4, B3galt5, B3galt6, B3galt9, B3gat2, B3gat3, B3glct, B3gnt2, B3gnt3, B3gnt5, B3gnt7, B3gnt8, B3gnt9, B430305J03Rik, B4galnt1, B4galnt2, B4galnt3, B4galnt4, B4galt1, B4galt2,
B4galt3, B4galt4, B4galt5, B4galt6, B4galt7, B4gat1, B930094E09Rik, B9d1, B9d2, Baalc, Babam1, Babam2, Bacc1, Bace1, Bach1, Bach2, Bad, Bag1, Bag2, Bag3, Bag4, Bag5, Bag6, Bahcc1, Bahd1,
Baiap2, Baiap2l1, Baiap2l2, Baiap3, Bak1, Bambi, Banf1, Banf2, Bank1, Banp, Bap1, Bard1, Barhl1, Batf, Batf2, Batf3, Bax, Baz1a, Baz1b, Baz2a, Baz2b, BB014433, Bbc3, Bbip1, Bbof1,
Bbox1, Bbs1, Bbs10, Bbs12, Bbs2, Bbs4, Bbs5, Bbs7, Bbs9, Bbx, BC024978, BC025920, BC029722, BC034090, BC035044, BC048507, BC048562, BC049762, BC051019, BC051142, BC053393, BC106179, BC147527, Bcam, Bcan,
Bcap29, Bcap31, Bcar1, Bcar3, Bcas1, Bcas2, Bcas3, Bcat1, Bcat2, Bccip, Bcdin3d, Bche, Bckdha, Bckdhb, Bckdk, Bcl10, Bcl11a, Bcl2, Bcl2a1a, Bcl2a1b, Bcl2a1c, Bcl2a1d, Bcl2l1, Bcl2l11, Bcl2l12,
Bcl2l13, Bcl2l14, Bcl2l15, Bcl2l2, Bcl3, Bcl6, Bcl6b, Bcl7a, Bcl7b, Bcl7c, Bcl9, Bcl9l, Bclaf1, Bclaf3, Bco1, Bcor, Bcorl1, Bcr, Bcs1l, Bdh1, Bdh2, Bdkrb1, Bdkrb2, Bdnf, Bdp1,
Bean1, Becn1, Becn2, Begain, Bend3, Bend4, Bend5, Bend6, Bend7, Best1, Best3, Bet1, Bet1l, Bex1, Bfar, Bfsp1, Bfsp2, Bglap2, Bglap3, Bgn, Bhlha9, Bhlhb9, Bhlhe40, Bhlhe41, Bicc1,
Bicd1, Bicd2, Bicdl1, Bicdl2, Bid, Bin1, Bin2, Bin3, Birc2, Birc3, Birc5, Birc6, Birc7, Bivm, Blcap, Blm, Blmh, Blnk, Bloc1s1, Bloc1s2, Bloc1s3, Bloc1s4, Bloc1s5, Bloc1s6, Bltp1,
Bltp3a, Bltp3b, Blvra, Blvrb, Blzf1, Bmal1, Bmal2, Bmf, Bmi1, Bmp1, Bmp10, Bmp2, Bmp2k, Bmp5, Bmp6, Bmp8a, Bmp8b, Bmper, Bmpr1a, Bmpr1b, Bmpr2, Bms1, Bmx, Bmyc, Bnc2,
Bnip1, Bnip2, Bnip3, Bnip3l, Bnipl, Bod1, Bod1l, Bok, Bola1, Bola2, Bola3, Boll, Bop1, Bora, Borcs5, Borcs6, Borcs7, Borcs8, Bpgm, Bphl, Bpi, Bpifa1, Bpifa2, Bpifa3, Bpifa5,
Bpifa6, Bpifb4, Bpifb9b, Bpifc, Bpnt1, Bpnt2, Bptf, Braf, Brap, Brat1, Brca1, Brca2, Brcc3, Brd1, Brd10, Brd2, Brd3, Brd4, Brd7, Brd8, Brd9, Brdt, Brf1, Brf2, Bri3,
Bri3bp, Brinp1, Brinp3, Brip1, Brix1, Brk1, Brme1, Brms1, Brms1l, Brox, Brpf1, Brpf3, Brsk1, Brsk2, Brwd1, Brwd3, Bscl2, Bsdc1, Bsg, Bsn, Bsnd, Bspry, Bst1, Bst2, Bsx,
Btaf1, Btbd1, Btbd10, Btbd17, Btbd19, Btbd2, Btbd3, Btbd6, Btbd7, Btbd8, Btbd9, Btc, Btd, Btf3, Btf3l4, Btg1, Btg1b, Btg1c, Btg2, Btg3, Btg4, Btk, Btla, Btn1a1, Btn2a2,
Btnl10, Btnl9, Btrc, Bub1, Bub1b, Bub3, Bud13, Bud23, Bud31, Bysl, Bzw1, Bzw2, C030005K15Rik, C130050O18Rik, C130073F10Rik, C1d, C1galt1, C1galt1c1, C1qa, C1qb, C1qbp, C1qc, C1ql1, C1ql2, C1ql4,
C1qtnf1, C1qtnf12, C1qtnf2, C1qtnf3, C1qtnf5, C1qtnf6, C1ra, C1rb, C1rl, C1s1, C2, C2cd2, C2cd2l, C2cd3, C2cd4a, C2cd4c, C2cd4d, C2cd5, C3, C3ar1, C4bp, C5ar1, C5ar2, C730034F03Rik, C8g,
C9, Ca10, Ca11, Ca12, Ca13, Ca14, Ca2, Ca4, Ca5a, Ca6, Ca7, Ca9, Caap1, Cab39, Cab39l, Cabcoco1, Cabin1, Cables1, Cables2, Cabp1, Cabp2, Cabs1, Cabyr, Cacfd1, Cachd1,
Cacna1a, Cacna1b, Cacna1c, Cacna1d, Cacna1e, Cacna1g, Cacna1h, Cacna1i, Cacna1s, Cacna2d1, Cacna2d2, Cacna2d4, Cacnb1, Cacnb2, Cacnb3, Cacnb4, Cacng1, Cacng2, Cacng3, Cacng5, Cacng6, Cacng7, Cactin, Cacul1, Cacybp,
Cad, Cadm1, Cadm2, Cadm3, Cadps2, Cage1, Calca, Calcb, Calcoco1, Calcoco2, Calcrl, Cald1, Calhm1, Calhm2, Calhm5, Calhm6, Calm1, Calm2, Calm3, Calm5, Calml3, Calml4, Caln1, Calr, Calr3,
Calr4, Calu, Caly, Camk1, Camk1d, Camk1g, Camk2a, Camk2b, Camk2d, Camk2g, Camk2n1, Camk2n2, Camkk1, Camkk2, Camkmt, Camkv, Caml, Camp, Camsap1, Camsap2, Camsap3, Camta1, Camta2, Cand1, Cant1,
Canx, Cap1, Cap2, Capn1, Capn10, Capn12, Capn15, Capn2, Capn3, Capn5, Capn6, Capn7, Capn8, Capn9, Capns1, Caprin1, Caprin2, Caps2, Capstert, Capza1, Capza2, Capza3, Capzb, Card10, Card11,
Card14, Card19, Card6, Card9, Carf, Carhsp1, Carinh, Carm1, Carmil1, Carmil2, Carmil3, Carnmt1, Carns1, Cars1, Cars2, Casc3, Casd1, Cask, Caskin2, Casp1, Casp12, Casp16, Casp2, Casp3, Casp4,
Casp6, Casp7, Casp8, Casp8ap2, Casp9, Casq1, Casq2, Casr, Cass4, Cast, Castor1, Castor2, Casz1, Cat, Catip, Catsper1, Catsper2, Catsperd, Catspere2, Catsperg1, Catsperz, Cav1, Cav2, Cav3, Cavin1,
Cavin2, Cavin3, Cavin4, Cbarp, Cbfa2t2, Cbfa2t3, Cbfb, Cbl, Cblb, Cblc, Cblif, Cbll1, Cbln1, Cbln2, Cbln3, Cbln4, Cbr1, Cbr2, Cbr3, Cbr4, Cbs, Cbx1, Cbx4, Cbx5, Cbx6,
Cbx7, Cbx8, Cby1, Cby2, Cc2d1a, Cc2d1b, Cc2d2a, Ccar1, Ccar2, Ccbe1, Ccdc102a, Ccdc107, Ccdc110, Ccdc112, Ccdc116, Ccdc117, Ccdc12, Ccdc120, Ccdc121, Ccdc121rt2, Ccdc122, Ccdc124, Ccdc126, Ccdc127, Ccdc13,
Ccdc134, Ccdc137, Ccdc138, Ccdc14, Ccdc141, Ccdc146, Ccdc148, Ccdc149, Ccdc15, Ccdc150, Ccdc154, Ccdc157, Ccdc159, Ccdc162, Ccdc163, Ccdc167, Ccdc169, Ccdc17, Ccdc170, Ccdc171, Ccdc174, Ccdc175, Ccdc177, Ccdc18, Ccdc180,
Ccdc181, Ccdc182, Ccdc184, Ccdc185, Ccdc186, Ccdc187, Ccdc190, Ccdc191, Ccdc192, Ccdc22, Ccdc24, Ccdc25, Ccdc28a, Ccdc28b, Ccdc30, Ccdc32, Ccdc33, Ccdc34, Ccdc38, Ccdc39, Ccdc40, Ccdc42, Ccdc43, Ccdc47, Ccdc50,
Ccdc51, Ccdc54, Ccdc57, Ccdc59, Ccdc6, Ccdc60, Ccdc61, Ccdc62, Ccdc63, Ccdc66, Ccdc68, Ccdc69, Ccdc70, Ccdc71, Ccdc71l, Ccdc73, Ccdc74a, Ccdc77, Ccdc78, Ccdc7b, Ccdc80, Ccdc82, Ccdc83, Ccdc85a, Ccdc85b,
Ccdc85c, Ccdc86, Ccdc87, Ccdc88a, Ccdc88b, Ccdc88c, Ccdc89, Ccdc9, Ccdc90b, Ccdc91, Ccdc92, Ccdc93, Ccdc97, Ccdc9b, Ccer2, Cchcr1, Ccin, Cck, Cckar, Ccl1, Ccl11, Ccl12, Ccl17, Ccl2, Ccl20,
Ccl22, Ccl24, Ccl25, Ccl26, Ccl27a, Ccl3, Ccl4, Ccl5, Ccl6, Ccl7, Ccl8, Ccl9, Ccm2, Ccm2l, Ccn1, Ccn2, Ccn3, Ccn4, Ccna2, Ccnb1, Ccnb2, Ccnb3, Ccnc, Ccnd1, Ccnd2,
Ccnd3, Ccndbp1, Ccne1, Ccne2, Ccnf, Ccng1, Ccng2, Ccnh, Ccni, Ccnj, Ccnk, Ccnl1, Ccnl2, Ccno, Ccnq, Ccnt1, Ccnt2, Ccny, Ccnyl1, Ccp110, Ccpg1, Ccr1, Ccr10, Ccr3, Ccr4,
Ccr5, Ccr6, Ccr7, Ccr8, Ccrl2, Ccs, Ccsap, Ccser1, Ccser2, Cct2, Cct3, Cct4, Cct5, Cct6b, Cct7, Cct8, Ccz1, Cd101, Cd109, Cd14, Cd151, Cd160, Cd163, Cd164, Cd164l2,
Cd180, Cd19, Cd1d1, Cd2, Cd200, Cd200r1, Cd200r1l, Cd200r3, Cd200r4, Cd207, Cd209d, Cd209e, Cd22, Cd244a, Cd248, Cd24a, Cd27, Cd274, Cd276, Cd28, Cd2ap, Cd2bp2, Cd300a, Cd300c, Cd300c2,
Cd300e, Cd300lb, Cd300ld, Cd300ld3, Cd300lf, Cd300lg, Cd302, Cd320, Cd33, Cd34, Cd36, Cd37, Cd3e, Cd4, Cd40, Cd44, Cd46, Cd47, Cd48, Cd5, Cd52, Cd53, Cd55, Cd55b, Cd59a,
Cd59b, Cd5l, Cd6, Cd63, Cd68, Cd69, Cd7, Cd70, Cd72, Cd74, Cd79b, Cd80, Cd81, Cd82, Cd83, Cd84, Cd86, Cd8a, Cd9, Cd93, Cd99l2, Cda, Cdadc1, Cdan1, Cdc123,
Cdc14a, Cdc14b, Cdc16, Cdc20, Cdc20b, Cdc23, Cdc25a, Cdc25b, Cdc25c, Cdc26, Cdc27, Cdc34, Cdc37, Cdc37l1, Cdc40, Cdc42, Cdc42bpa, Cdc42bpb, Cdc42bpg, Cdc42ep1, Cdc42ep2, Cdc42ep3, Cdc42ep4, Cdc42ep5, Cdc42se1,
Cdc42se2, Cdc45, Cdc50a, Cdc5l, Cdc6, Cdc7, Cdc73, Cdca2, Cdca3, Cdca4, Cdca5, Cdca7, Cdca7l, Cdca8, Cdh1, Cdh10, Cdh11, Cdh13, Cdh15, Cdh17, Cdh18, Cdh2, Cdh22, Cdh23, Cdh24,
Cdh4, Cdh5, Cdh6, Cdh7, Cdh8, Cdhr2, Cdhr4, Cdhr5, Cdin1, Cdip1, Cdipt, Cdiptos, Cdk1, Cdk10, Cdk11b, Cdk12, Cdk13, Cdk14, Cdk15, Cdk16, Cdk17, Cdk18, Cdk19, Cdk2, Cdk20,
Cdk2ap1, Cdk2ap2, Cdk4, Cdk5, Cdk5r1, Cdk5r2, Cdk5rap1, Cdk5rap2, Cdk5rap3, Cdk6, Cdk7, Cdk8, Cdk9, Cdkal1, Cdkl1, Cdkl2, Cdkl3, Cdkl4, Cdkl5, Cdkn1a, Cdkn1b, Cdkn1c, Cdkn2a, Cdkn2aip, Cdkn2b,
Cdkn2c, Cdkn2d, Cdkn3, Cdnf, Cdo1, Cdon, Cdpf1, Cdr1, Cdr2, Cdr2l, Cds1, Cds2, Cdsn, Cdt1, Cdv3, Cdx1, Cdyl, Cdyl2, Ceacam1, Ceacam10, Ceacam12, Ceacam13, Ceacam15, Ceacam16, Ceacam19,
Ceacam2, Ceacam20, Ceacam3, Ceacam9, Cebpa, Cebpb, Cebpd, Cebpe, Cebpg, Cebpz, Cebpzos, Cecr2, Cela1, Cela2a, Cela3b, Celf1, Celf2, Celf3, Celf4, Celf5, Celf6, Celsr1, Celsr2, Celsr3, Cemip,
Cemip2, Cenatac, Cend1, Cenpa, Cenpb, Cenpc1, Cenpe, Cenpf, Cenph, Cenpi, Cenpk, Cenpl, Cenpm, Cenpn, Cenpo, Cenpp, Cenpq, Cenps, Cenpt, Cenpu, Cenpv, Cenpw, Cenpx, Cep104, Cep112,
Cep120, Cep126, Cep128, Cep131, Cep135, Cep152, Cep162, Cep164, Cep170, Cep170b, Cep19, Cep192, Cep20, Cep250, Cep290, Cep295, Cep295nl, Cep350, Cep41, Cep43, Cep44, Cep55, Cep57, Cep57l1, Cep63,
Cep68, Cep70, Cep72, Cep76, Cep78, Cep83, Cep85, Cep85l, Cep89, Cep95, Cep97, Cept1, Cercam, Cerk, Cerkl, Cers1, Cers2, Cers4, Cers5, Cers6, Cert1, Ces1c, Ces1d, Ces1e, Ces1f,
Ces2b, Ces3a, Cetn2, Cetn3, Cetn4, Cfap100, Cfap119, Cfap126, Cfap157, Cfap184, Cfap20, Cfap210, Cfap221, Cfap251, Cfap263, Cfap298, Cfap299, Cfap300, Cfap36, Cfap410, Cfap44, Cfap45, Cfap46, Cfap52, Cfap53,
Cfap54, Cfap57, Cfap58, Cfap61, Cfap65, Cfap69, Cfap70, Cfap73, Cfap74, Cfap77, Cfap91, Cfap97, Cfap97d1, Cfb, Cfdp1, Cfh, Cfl1, Cfl2, Cflar, Cfp, Cftr, Cgas, Cggbp1, Cgn, Cgnl1,
Cgref1, Cgrrf1, Ch25h, Chac1, Chac2, Chad, Chadl, Chaf1a, Chaf1b, Champ1, Chchd1, Chchd2, Chchd2l2, Chchd3, Chchd4, Chchd5, Chchd6, Chchd7, Chd1, Chd1l, Chd2, Chd3, Chd4, Chd5, Chd6,
Chd7, Chd8, Chd9, Chdh, Chek1, Chek2, Cherp, Chfr, Chi3l1, Chia1, Chic2, Chid1, Chil4, Chil6, Chit1, Chka, Chkb, Chm, Chmp1a, Chmp1b2, Chmp2a, Chmp2b, Chmp3, Chmp4b, Chmp4c,
Chmp5, Chmp6, Chmp7, Chn1, Chn2, Chordc1, Chp1, Chpf, Chpf2, Chpt1, Chrac1, Chrd, Chrdl2, Chrm2, Chrm3, Chrna1, Chrna10, Chrna2, Chrna4, Chrna5, Chrna7, Chrnb1, Chrnb2, Chrnd, Chrng,
Chst10, Chst11, Chst12, Chst14, Chst15, Chst3, Chst5, Chst8, Chst9, Chsy1, Chsy3, Chtf18, Chtf8, Chtop, Chuk, Churc1, Ciao1, Ciao2a, Ciao2b, Ciao3, Ciapin1, Ciart, Cib1, Cib2, Cib3,
Cib4, Cibar1, Cibar2, Cic, Cidea, Cideb, Cidec, Ciita, Cilk1, Cilp, Cilp2, Cimap1c, Cimap1d, Cimap2, Cimap3, Cimip2a, Cimip2b, Cimip2c, Cimip3, Cimip4, Cimip5, Cinp, Cip2a, Cipc, Cirbp,
Cirsr, Cisd1, Cisd2, Cisd3, Cish, Cit, Cited1, Cited2, Cited4, Ciz1, Ckap2, Ckap2l, Ckap4, Ckap5, Ckb, Cklf, Ckm, Ckmt1, Cks1b, Cks1brt, Cks2, Clasp1, Clasp2, Clasrp, Clba1,
Clca2, Clca3a2, Clca3b, Clca4b, Clcc1, Clcf1, Clcn1, Clcn2, Clcn3, Clcn4, Clcn5, Clcn6, Clcn7, Clcnka, Cldn1, Cldn10, Cldn11, Cldn12, Cldn14, Cldn15, Cldn16, Cldn20, Cldn23, Cldn24, Cldn3,
Cldn34b1, Cldn34c1, Cldn34d, Cldn4, Cldn6, Cldn7, Cldn8, Cldnd1, Clec10a, Clec12a, Clec12b, Clec16a, Clec18a, Clec1a, Clec1b, Clec2d, Clec2e, Clec2h, Clec2i, Clec2m, Clec3a, Clec3b, Clec4a1, Clec4a2, Clec4a3,
Clec4a4, Clec4b1, Clec4d, Clec4e, Clec4g, Clec4n, Clec5a, Clec7a, Clhc1, Clic1, Clic3, Clic4, Clic5, Clic6, Clint1, Clip1, Clip2, Clip3, Clk1, Clk2, Clk3, Clk4, Clmn, Clmp, Cln3,
Cln5, Cln6, Cln8, Clns1a, Clock, Clp1, Clpb, Clpp, Clpsl2, Clptm1, Clptm1l, Clpx, Clrn2, Clspn, Clstn1, Clstn3, Clta, Cltb, Cltc, Cltrn, Clu, Cluh, Clvs1, Clxn, Clybl,
Cmah, Cmas, Cmbl, Cmc1, Cmc2, Cmc4, Cmip, Cmklr1, Cmklr2, Cmpk1, Cmpk2, Cmss1, Cmtm2b, Cmtm3, Cmtm4, Cmtm5, Cmtm6, Cmtm7, Cmtm8, Cmtr1, Cmtr2, Cmya5, Cnbd2, Cnbp, Cndp2,
Cnep1r1, Cnga1, Cnga3, Cngb1, Cnih1, Cnih2, Cnih3, Cnih4, Cnksr1, Cnksr3, Cnn1, Cnn2, Cnn3, Cnnm2, Cnnm3, Cnnm4, Cnot1, Cnot10, Cnot11, Cnot12, Cnot2, Cnot3, Cnot4, Cnot6, Cnot6l,
Cnot7, Cnot8, Cnot9, Cnp, Cnppd1, Cnpy2, Cnpy3, Cnpy4, Cnr2, Cnrip1, Cnst, Cntd1, Cntf, Cntfr, Cntln, Cntn1, Cntn2, Cntn4, Cntn5, Cntnap1, Cntnap2, Cntnap4, Cntnap5b, Cntrl, Cntrob,
Coa3, Coa4, Coa5, Coa6, Coa7, Coa8, Coasy, Cobl, Cobll1, Coch, Cog1, Cog2, Cog3, Cog4, Cog5, Cog6, Cog7, Cog8, Coil, Col10a1, Col11a1, Col11a2, Col12a1, Col13a1, Col15a1,
Col16a1, Col17a1, Col18a1, Col19a1, Col1a1, Col1a2, Col20a1, Col22a1, Col23a1, Col24a1, Col25a1, Col26a1, Col27a1, Col28a1, Col2a1, Col3a1, Col4a1, Col4a2, Col5a1, Col5a3, Col6a1, Col6a3, Col6a4, Col6a5, Col6a6,
Col7a1, Col8a1, Col9a1, Col9a2, Col9a3, Colec10, Colec11, Colgalt1, Colgalt2, Colq, Commd1, Commd10, Commd1b, Commd2, Commd3, Commd4, Commd5, Commd6, Commd7, Commd8, Commd9, Comp, Comt, Comtd1, Cop1,
Copa, Copb1, Copb2, Cope, Copg1, Copg2, Coprs, Cops2, Cops3, Cops4, Cops5, Cops6, Cops7a, Cops7b, Cops8, Cops9, Copz1, Copz2, Coq10a, Coq10b, Coq2, Coq3, Coq4, Coq5, Coq6,
Coq7, Coq8a, Coq8b, Coq9, Corin, Coro1a, Coro1b, Coro1c, Coro2a, Coro2b, Coro6, Coro7, Cort, Cotl1, Cox10, Cox11, Cox14, Cox15, Cox16, Cox17, Cox18, Cox19, Cox20, Cox4i1, Cox4i2,
Cox5a, Cox5b, Cox5b-ps, Cox6a1, Cox6a2, Cox6b1, Cox6b2, Cox6c, Cox7a1, Cox7a2, Cox7a2l, Cox7b, Cox7c, Cox8a, Cox8c, Coxfa4, Coxfa4l2, Coxfa4l3, Cp, Cpa1, Cpa2, Cpa4, Cpa5, Cpa6, Cpap,
Cpb1, Cpb2, Cpd, Cpe, Cpeb1, Cpeb2, Cpeb3, Cpeb4, Cped1, Cplane1, Cplane2, Cplx1, Cplx3, Cpm, Cpn1, Cpne1, Cpne2, Cpne3, Cpne4, Cpne5, Cpne6, Cpne7, Cpne8, Cpne9, Cpox,
Cpped1, Cpq, Cpsf1, Cpsf2, Cpsf3, Cpsf4, Cpsf4l, Cpsf6, Cpsf7, Cpt1a, Cpt1c, Cpt2, Cptp, Cpxm1, Cpxm2, Cr1l, Cr2, Crabp1, Crabp2, Cracd, Cracdl, Cracr2a, Cracr2b, Cradd, Cramp1,
Crat, Crb1, Crb2, Crbn, Crcp, Creb1, Creb3, Creb3l1, Creb3l2, Creb3l3, Creb3l4, Creb5, Crebl2, Crebrf, Crebzf, Creg1, Creg2, Creld1, Creld2, Crem, Crh, Crhr1, Crim1, Crip1, Crip2,
Crip3, Cript, Cripto, Crisp1, Crisp3, Crispld2, Crk, Crkl, Crlf1, Crlf2, Crlf3, Crls1, Crmp1, Crnkl1, Crnn, Crocc, Crot, Crppa, Crtac1, Crtam, Crtap, Crtc1, Crtc2, Crtc3, Crxos,
Cry1, Cry2, Cryaa, Cryab, Cryba1, Cryba2, Crybb1, Crybb2, Crybb3, Crybg1, Crybg2, Crybg3, Crygd, Cryge, Crygn, Crygs, Cryl1, Cryz, Cryzl1, Cryzl2, Cs, Csad, Csdc2, Csde1, Cse1l,
Csf1, Csf1r, Csf2, Csf2ra, Csf2rb, Csf2rb2, Csf3, Csf3r, Csgalnact1, Csgalnact2, Csk, Csl, Csmd2, Csmd3, Csn1s2a, Csn3, Csnk1a1, Csnk1d, Csnk1e, Csnk1g1, Csnk1g2, Csnk1g3, Csnk2a1, Csnk2a2, Csnk2b
